# dendriole

Organism: Macaca mulatta
Source: Gene Ontology annotations
Aspect: cellular component
Evidence codes: IEA electronic annotation

Small dendrites that makes up a brush structure found as the terminal specialization of a dendrite of a unipolar brush cell (UBC).

Genes annotated directly (1):
- CALB2 (calbindin 2): located in, IEA

Identifier: GO:0044293
Parent terms: is a dendrite terminus
